# RBSN (rabenosyn, RAB effector)

Organism: Homo sapiens
Source: ChEA3, GTEx co-expression library
Content: the 300 genes whose expression follows the factor's most closely across GTEx samples

Co-expressed genes (300):
FAM168A LINC00641 MAGI2 IGIP FAM168B ZMYND11 SERINC1 RPRD1A NACC2 TRIM23 WASF3 SYT11 WDFY3-AS2 ABI2 DSTYK SEPTIN7 TSR2 H2AZ2 MTSS2 ZC3H12B NLGN1 CADM2 AGAP1 COA5 FAM66C
PCDH9 MIR9-2HG SOBP TMEFF1 ANKS1B MED29 PJA2 ATP9A NORAD PTPN11 C3orf70 DDHD2 KIF1B GRID1 THRA PHACTR3 ZFR NALCN ZNF853 SMIM13 PCYT1B DCLK2 NPAS3 CHIC1 LSAMP
CNTN1 PRNP FBXW11 PPP2CB FEZ1 ZIM2-AS1 C12orf76 PRKACB KIAA0408 AMER2 ZSWIM9 GPM6B GPRASP3 TPPP KLHL32 FAM219A PAAF1 OMG SCRN1 TSPYL3 VAPB NLGN3 TCEAL7 LOH12CR2 CTNND2
HDHD2 LIFR-AS1 POU6F1 JAKMIP2 KIF5C TTLL7 PFN2 ZNF470 CLIP3 GABBR1 PPP2R2B MEGF10 ASIC1 CACNG7 ZNF25 POU3F3 RNF11 HABP4 APBB1 ASB1 LRP1B NGRN GNAZ SCD5 MTURN
ARHGEF26-AS1 VSTM2B DLG2 ZFP1 ARNT2 TRIM2 DPYSL2 DOCK3 ITPK1 PELI3 SLC48A1 KCNJ9 LINC01963 NDP SALL2 CLASP2 FAM120C KBTBD11 PEA15 SERGEF GNAO1 DIPK1A CORO2B PTPRD MTMR7
GRM3 ADGRL3 ARL3 NECAB1 SNN CDH20 BCL2L2 ASPHD1 FAM181B ALG1L9P POU3F2 GPM6A LRRC4B RFTN2 NDRG2 RUFY2 LDLRAD4 TTC7B BEND6 SLC6A1 PPFIA2 MICU3 PPP2R2C MTCL3 CAMTA1
LANCL1 ANK2 TMOD2 DPP6 ATL1 KCNJ10 KLC1 DNM3 PWAR6 ENOPH1 DYNC1LI2 DNAAF9 KIDINS220 FMN2 VXN CPE GALNT13 BEX4 GARNL3 ARHGAP21 BMERB1 PHYHIPL CLIP2 AKAP11 RAP2A
DTNA SGIP1 ANKRD40 FRS2 LRRTM2 DNAJC6 CSPG5 WWOX MAPRE2 APC2 CRYZL1 DYNLL2 TULP4 GPRC5B CAMSAP2 CBX7 GET1 PTPRA SEPTIN4 GDAP1 SKA2 SPOCK3 CALM1 WDR7 LGI1
IL17D BRINP1 TNR OLIG2 CA11 EFR3B HACE1 CBX6 GNAQ LIX1 RAB40B BAALC RAB6A ATP1A2 MRFAP1 LHFPL3 UBE2V2 NACAD GDF1 C14orf132 KCNIP1 HEPACAM PLEKHB1 DENND5A FAM131B
DNAL1 MATR3 CHST10 FZD3 USP46 NKIRAS1 RABEP1 HDGFL3 HHIPL1 PPP1R3F DYNC1I1 LGI3 SEPTIN3 CNRIP1 NCAM1 BCAN MIR9-1HG TCEAL2 NIPA1 TARS3 APBA1 COLGALT2 MPP2 MAP1A ARHGEF9
MRFAP1L1 C18orf32 BDNF-AS FAXC PREPL LANCL2 SEPTIN8 RNPEP FAM171B CRB1 SCRG1 MAPK9 ADGRB3 TMEM240 OLIG1 C1orf216 THAP10 PTPRZ1 NUCKS1 SLCO1A2 KCNIP4 NUDCD3 CPNE6 GABRA2 GDF11
MTMR9 RAB41 LASP1NB ZNF582-DT B3GAT1 MAP1B NIPAL3 SLC24A2 GAREM2 ADCYAP1R1 ROM1 AKTIP LINC01102 LINC00092 DAAM2 SCAMP1 KIRREL3 NTM FGF1 PANTR1 MAPT ACBD7 BOLA3-DT CCP110 PSD2
